Organism: Homo sapiens
Source: miEAA, NPInter mature

microRNAs (66):
hsa-miR-208b-3p hsa-miR-508-3p hsa-miR-373-3p hsa-miR-186-3p hsa-miR-150-3p hsa-miR-93-3p hsa-miR-545-3p hsa-miR-381-3p hsa-miR-145-3p hsa-miR-424-3p hsa-miR-106b-3p hsa-miR-3153 hsa-miR-450b-3p hsa-miR-589-3p hsa-miR-3180-3p hsa-miR-15b-3p hsa-miR-320d hsa-miR-497-3p hsa-miR-130a-3p hsa-miR-320c hsa-miR-527 hsa-miR-302a-3p hsa-miR-520d-3p hsa-miR-361-3p hsa-miR-3146
hsa-miR-6838-5p hsa-miR-3179 hsa-miR-20a-3p hsa-miR-17-3p hsa-miR-520c-3p hsa-miR-15a-3p hsa-miR-568 hsa-miR-4269 hsa-miR-520e-3p hsa-miR-544a hsa-miR-1278 hsa-miR-320a-3p hsa-miR-548p hsa-miR-16-1-3p hsa-miR-300 hsa-miR-369-3p hsa-miR-448 hsa-miR-374a-3p hsa-miR-3145-3p hsa-miR-520a-3p hsa-miR-302b-3p hsa-miR-3202 hsa-miR-526b-3p hsa-miR-519d-3p hsa-miR-320b
hsa-miR-4291 hsa-miR-106a-3p hsa-miR-372-3p hsa-miR-323b-3p hsa-miR-548c-3p hsa-miR-618 hsa-miR-20b-3p hsa-miR-520b-3p hsa-miR-587 hsa-miR-302d-3p hsa-miR-302e hsa-miR-580-3p hsa-miR-195-3p hsa-miR-208a-3p hsa-miR-302c-3p hsa-miR-518a-3p

microRNA set: ZBTB33
